Transcription factor: KMT2A (lysine methyltransferase 2A) (part 5 of 5)
Species: Homo sapiens
Database: TFLink, small- and large-scale evidence

Targets, continued:
SPOCK2, SPOCK3, SPON1, SPON2, SPOP, SPOPL, SPOUT1, SPP1, SPPL2A, SPPL2B, SPPL2C, SPPL3, SPR, SPRED1, SPRED2, SPRED3, SPRING, SPRTN, SPRY1, SPRY2, SPRY4, SPRYD3, SPRYD4, SPRYD7, SPSB1,
SPSB2, SPSB3, SPSB4, SPTA1, SPTAN1, SPTB, SPTBN1, SPTBN2, SPTBN4, SPTBN5, SPTLC1, SPTLC2, SPTLC3, SPTSSA, SPTSSB, SPTY2D1, SPX, SQLE, SQOR, SQSTM1, SRA1, SRBD1, SRC, SRCAP, SRCIN1,
SRD5A1, SRD5A2, SRD5A3, SREBF1, SREBF2, SREK1, SREK1IP1, SRF, SRFBP1, SRGAP1, SRGAP2, SRGAP2B, SRGAP2C, SRGAP3, SRGN, SRI, SRL, SRM, SRMS, SRP14, SRP19, SRP54, SRP68, SRP72, SRP9,
SRPK1, SRPK2, SRPK3, SRPRA, SRPRB, SRPX, SRR, SRRD, SRRM1, SRRM2, SRRM3, SRRM4, SRRM5, SRRT, SRSF1, SRSF10, SRSF11, SRSF12, SRSF2, SRSF3, SRSF4, SRSF5, SRSF6, SRSF7, SRSF8,
SRSF9, SRXN1, SS18, SS18L1, SS18L2, SSB, SSBP1, SSBP2, SSBP3, SSBP4, SSC4D, SSC5D, SSH1, SSH2, SSH3, SSNA1, SSPN, SSPOP, SSR1, SSR2, SSR3, SSR4, SSRP1, SSTR2, SSTR3,
SSTR4, SSTR5, SSU72, SSUH2, SSX1, SSX2IP, SSX5, ST13, ST14, ST18, ST20, ST3GAL1, ST3GAL2, ST3GAL3, ST3GAL4, ST3GAL5, ST3GAL6, ST6GAL1, ST6GAL2, ST6GALNAC1, ST6GALNAC2, ST6GALNAC3, ST6GALNAC4, ST6GALNAC6, ST7,
ST7L, ST8SIA1, ST8SIA2, ST8SIA4, ST8SIA5, ST8SIA6, STAB1, STAB2, STAC, STAC2, STAC3, STAG1, STAG2, STAG3, STAM, STAM2, STAMBP, STAMBPL1, STAP1, STAP2, STAR, STARD10, STARD13, STARD3, STARD3NL,
STARD4, STARD5, STARD6, STARD7, STARD8, STARD9, STAT1, STAT2, STAT3, STAT5A, STAT5B, STAT6, STAU1, STAU2, STBD1, STC1, STC2, STEAP1, STEAP1B, STEAP2, STEAP3, STEAP4, STEEP1, STIL, STIM1,
STIM2, STIMATE, STIMATE-MUSTN1, STING1, STIP1, STK10, STK11, STK11IP, STK16, STK17A, STK17B, STK24, STK25, STK26, STK3, STK31, STK32A, STK32B, STK32C, STK33, STK35, STK36, STK38, STK38L, STK39,
STK4, STK40, STKLD1, STMN1, STMN3, STMND1, STMP1, STN1, STOM, STOML1, STOML2, STON1, STON2, STOX1, STOX2, STPG1, STPG2, STPG3, STPG4, STRA6, STRADA, STRADB, STRAP, STRBP, STRIP1,
STRIP2, STRN, STRN3, STRN4, STT3A, STT3B, STUB1, STUM, STX10, STX11, STX12, STX16, STX16-NPEPL1, STX17, STX18, STX1A, STX1B, STX2, STX3, STX4, STX5, STX6, STX7, STX8, STXBP1,
STXBP2, STXBP3, STXBP4, STXBP5, STXBP5L, STXBP6, STYK1, STYX, STYXL1, STYXL2, SUB1, SUCLA2, SUCLG1, SUCLG2, SUCO, SUDS3, SUFU, SUGCT, SUGP1, SUGP2, SUGT1, SULF1, SULF2, SULT1A1, SULT1A2,
SULT1B1, SULT1C2, SULT1C4, SULT2B1, SULT4A1, SULT6B1, SUMF1, SUMF2, SUMO1, SUMO2, SUMO3, SUMO4, SUN1, SUN2, SUN5, SUOX, SUPT16H, SUPT20H, SUPT3H, SUPT4H1, SUPT5H, SUPT6H, SUPT7L, SUPV3L1, SURF1,
SURF2, SURF4, SURF6, SUSD1, SUSD2, SUSD3, SUSD4, SUSD5, SUSD6, SUV39H1, SUV39H2, SUZ12, SV2A, SV2B, SV2C, SVBP, SVEP1, SVIL, SVIP, SVOP, SVOPL, SWAP70, SWI5, SWT1, SYAP1,
SYBU, SYCE1, SYCE1L, SYCE2, SYCE3, SYCN, SYCP1, SYCP2, SYCP2L, SYDE1, SYDE2, SYF2, SYK, SYMPK, SYN1, SYN2, SYN3, SYNC, SYNCRIP, SYNDIG1, SYNDIG1L, SYNE1, SYNE2, SYNE3, SYNE4,
SYNGAP1, SYNGR1, SYNGR2, SYNGR3, SYNGR4, SYNJ1, SYNJ2, SYNJ2BP, SYNJ2BP-COX16, SYNM, SYNPO, SYNPO2, SYNPO2L, SYNPR, SYNRG, SYP, SYPL1, SYPL2, SYS1, SYS1-DBNDD2, SYT1, SYT10, SYT11, SYT12, SYT13,
SYT14, SYT15, SYT16, SYT17, SYT2, SYT3, SYT4, SYT5, SYT6, SYT7, SYT8, SYT9, SYTL1, SYTL2, SYTL3, SYTL4, SYVN1, SZRD1, SZT2, TAB1, TAB2, TAB3, TAC1, TAC3, TACC1,
TACC2, TACC3, TACO1, TACR1, TACR2, TACR3, TADA1, TADA2B, TADA3, TAF1, TAF10, TAF11, TAF12, TAF13, TAF15, TAF1A, TAF1B, TAF1C, TAF1D, TAF2, TAF3, TAF4, TAF4B, TAF5, TAF5L,
TAF6, TAF6L, TAF7, TAF7L, TAF8, TAF9, TAF9B, TAFA1, TAFA2, TAFA4, TAFA5, TAFAZZIN, TAGAP, TAGLN, TAGLN2, TAGLN3, TAL1, TAL2, TALDO1, TAMALIN, TAMM41, TANC1, TANC2, TANGO2, TANGO6,
TANK, TAOK1, TAOK2, TAOK3, TAP1, TAP2, TAPBP, TAPBPL, TAPT1, TARBP1, TARBP2, TARDBP, TARM1, TARS1, TARS2, TARS3, TAS1R1, TAS1R3, TAS2R14, TAS2R39, TAS2R41, TASL, TASOR, TASOR2, TASP1,
TATDN1, TATDN2, TATDN3, TAX1BP1, TAX1BP3, TBATA, TBC1D1, TBC1D10A, TBC1D10B, TBC1D10C, TBC1D12, TBC1D13, TBC1D14, TBC1D15, TBC1D16, TBC1D17, TBC1D19, TBC1D2, TBC1D20, TBC1D22A, TBC1D22B, TBC1D23, TBC1D24, TBC1D25, TBC1D26,
TBC1D29P, TBC1D2B, TBC1D30, TBC1D31, TBC1D32, TBC1D4, TBC1D5, TBC1D7, TBC1D8, TBC1D8B, TBC1D9, TBC1D9B, TBCA, TBCB, TBCC, TBCCD1, TBCD, TBCE, TBCEL, TBCK, TBK1, TBKBP1, TBL1X, TBL1XR1, TBL2,
TBL3, TBP, TBPL1, TBPL2, TBR1, TBX1, TBX10, TBX15, TBX18, TBX2, TBX20, TBX21, TBX22, TBX3, TBX4, TBX5, TBX6, TBXA2R, TBXAS1, TBXT, TC2N, TCAF1, TCAF2, TCAF2C, TCAIM,
TCAP, TCEA1, TCEA2, TCEA3, TCEAL1, TCEAL2, TCEAL3, TCEAL4, TCEAL8, TCEAL9, TCEANC, TCEANC2, TCERG1, TCERG1L, TCF12, TCF15, TCF19, TCF20, TCF23, TCF24, TCF25, TCF3, TCF4, TCF7, TCF7L1,
TCF7L2, TCFL5, TCHP, TCIRG1, TCL1A, TCL1B, TCN1, TCN2, TCOF1, TCP1, TCP10L, TCP11, TCP11L1, TCP11L2, TCTA, TCTN1, TCTN2, TCTN3, TDG, TDH, TDP1, TDP2, TDRD1, TDRD10, TDRD12,
TDRD15, TDRD3, TDRD5, TDRD7, TDRD9, TDRKH, TDRP, TEAD1, TEAD2, TEAD3, TEAD4, TEC, TECPR1, TECPR2, TECR, TEDC1, TEDC2, TEF, TEFM, TEKT1, TEKT2, TEKT3, TEKT4, TEKT5, TEKTIP1,
TELO2, TEN1, TENM2, TENM3, TENM4, TENT2, TENT4A, TENT4B, TENT5A, TENT5B, TENT5C, TENT5D, TEP1, TEPSIN, TERB1, TERF1, TERF2, TERF2IP, TERT, TES, TESC, TESK1, TESK2, TESMIN, TESPA1,
TET1, TET2, TET3, TEX10, TEX101, TEX12, TEX13C, TEX13D, TEX14, TEX15, TEX19, TEX2, TEX22, TEX26, TEX261, TEX264, TEX29, TEX30, TEX35, TEX38, TEX44, TEX51, TEX53, TEX54, TEX55,
TEX9, TF, TFAM, TFAP2A, TFAP2C, TFAP2E, TFAP4, TFB1M, TFB2M, TFCP2, TFCP2L1, TFDP1, TFDP2, TFE3, TFEB, TFEC, TFF1, TFF2, TFF3, TFG, TFIP11, TFPI, TFPI2, TFPT, TFR2,
TFRC, TG, TGDS, TGFA, TGFB1, TGFB1I1, TGFB2, TGFB3, TGFBI, TGFBR1, TGFBR2, TGFBR3, TGFBR3L, TGFBRAP1, TGIF1, TGIF2, TGIF2-RAB5IF, TGM1, TGM2, TGM5, TGM6, TGM7, TGOLN2, TGS1, TH,
THADA, THAP1, THAP10, THAP11, THAP12, THAP2, THAP3, THAP4, THAP5, THAP6, THAP7, THAP8, THAP9, THBD, THBS1, THBS2, THBS3, THBS4, THEM4, THEM6, THEMIS, THEMIS2, THG1L, THNSL1, THNSL2,
THOC1, THOC2, THOC3, THOC5, THOC6, THOC7, THOP1, THPO, THRA, THRAP3, THRB, THRSP, THSD1, THSD4, THSD7A, THSD7B, THTPA, THUMPD1, THUMPD2, THUMPD3, THY1, THYN1, TIA1, TIAL1, TIAM1,
TIAM2, TICAM1, TICAM2, TICRR, TIE1, TIFA, TIFAB, TIGAR, TIGD1, TIGD2, TIGD3, TIGD4, TIGD5, TIGD6, TIGD7, TIGIT, TIMCC, TIMD4, TIMELESS, TIMM10, TIMM10B, TIMM13, TIMM17A, TIMM17B, TIMM21,
TIMM22, TIMM23, TIMM23B, TIMM29, TIMM44, TIMM50, TIMM8A, TIMM8B, TIMM9, TIMMDC1, TIMP1, TIMP2, TIMP3, TINAGL1, TINCR, TINF2, TIPARP, TIPE1, TIPE3, TIPIN, TIPRL, TIRAP, TJAP1, TJP1, TJP2,
TJP3, TK1, TK2, TKFC, TKT, TKTL1, TKTL2, TLCD1, TLCD3A, TLCD3B, TLCD4, TLCD4-RWDD3, TLCD5, TLDC2, TLE1, TLE2, TLE3, TLE4, TLE5, TLE6, TLE7, TLK1, TLK2, TLL1, TLL2,
TLN1, TLN2, TLNRD1, TLR1, TLR10, TLR3, TLR4, TLR5, TLR6, TLR7, TLR9, TLX1, TLX2, TLX3, TM2D1, TM2D2, TM2D3, TM4SF1, TM4SF19, TM4SF4, TM4SF5, TM6SF1, TM6SF2, TM7SF2, TM7SF3,
TM9SF1, TM9SF2, TM9SF3, TM9SF4, TMA16, TMA7, TMBIM1, TMBIM4, TMBIM6, TMC1, TMC2, TMC4, TMC5, TMC6, TMC7, TMC8, TMCC1, TMCC2, TMCC3, TMCO1, TMCO2, TMCO4, TMCO6, TMED1, TMED10,
TMED2, TMED3, TMED4, TMED5, TMED7, TMED8, TMED9, TMEFF1, TMEFF2, TMEM100, TMEM101, TMEM102, TMEM105, TMEM106A, TMEM106B, TMEM106C, TMEM107, TMEM108, TMEM109, TMEM11, TMEM114, TMEM116, TMEM117, TMEM119, TMEM120A,
TMEM120B, TMEM121, TMEM121B, TMEM123, TMEM125, TMEM126A, TMEM126B, TMEM127, TMEM128, TMEM129, TMEM130, TMEM131, TMEM131L, TMEM132A, TMEM132B, TMEM132C, TMEM132D, TMEM132E, TMEM134, TMEM135, TMEM138, TMEM140, TMEM141, TMEM143, TMEM144,
TMEM145, TMEM147, TMEM14A, TMEM14B, TMEM14C, TMEM14EP, TMEM150A, TMEM150B, TMEM150C, TMEM151A, TMEM151B, TMEM154, TMEM156, TMEM158, TMEM160, TMEM161A, TMEM161B, TMEM163, TMEM164, TMEM165, TMEM167A, TMEM167B, TMEM168, TMEM169, TMEM17,
TMEM170A, TMEM170B, TMEM171, TMEM175, TMEM176A, TMEM176B, TMEM177, TMEM178A, TMEM178B, TMEM179, TMEM179B, TMEM18, TMEM181, TMEM182, TMEM183A, TMEM184A, TMEM184B, TMEM184C, TMEM185A, TMEM185B, TMEM186, TMEM187, TMEM190, TMEM191B, TMEM191C,
TMEM192, TMEM196, TMEM198, TMEM200A, TMEM200B, TMEM200C, TMEM201, TMEM203, TMEM204, TMEM205, TMEM208, TMEM209, TMEM213, TMEM214, TMEM215, TMEM216, TMEM217, TMEM218, TMEM219, TMEM220, TMEM221, TMEM222, TMEM223, TMEM225B, TMEM229A,
TMEM229B, TMEM230, TMEM231, TMEM232, TMEM233, TMEM234, TMEM235, TMEM237, TMEM238, TMEM240, TMEM242, TMEM243, TMEM245, TMEM247, TMEM248, TMEM25, TMEM250, TMEM253, TMEM254, TMEM255B, TMEM256, TMEM256-PLSCR3, TMEM258, TMEM259, TMEM26,
TMEM260, TMEM263, TMEM265, TMEM266, TMEM267, TMEM268, TMEM269, TMEM271, TMEM272, TMEM273, TMEM275, TMEM278, TMEM33, TMEM35B, TMEM37, TMEM38A, TMEM38B, TMEM39A, TMEM39B, TMEM41A, TMEM41B, TMEM42, TMEM43, TMEM44, TMEM45A,
TMEM45B, TMEM47, TMEM50A, TMEM50B, TMEM51, TMEM52, TMEM52B, TMEM53, TMEM54, TMEM59, TMEM59L, TMEM60, TMEM61, TMEM62, TMEM63A, TMEM63B, TMEM63C, TMEM64, TMEM65, TMEM67, TMEM68, TMEM69, TMEM70, TMEM71, TMEM72,
TMEM74, TMEM74B, TMEM78, TMEM79, TMEM80, TMEM82, TMEM86A, TMEM86B, TMEM87A, TMEM87B, TMEM88, TMEM8B, TMEM9, TMEM91, TMEM92, TMEM94, TMEM95, TMEM97, TMEM98, TMEM9B, TMF1, TMIE, TMIGD3, TMLHE, TMOD1,
TMOD2, TMOD3, TMOD4, TMPO, TMPPE, TMPRSS11A, TMPRSS12, TMPRSS13, TMPRSS15, TMPRSS2, TMPRSS3, TMPRSS4, TMPRSS6, TMPRSS9, TMSB10, TMSB15A, TMSB15B, TMSB4X, TMT1A, TMT1B, TMTC1, TMTC2, TMTC3, TMTC4, TMUB1,
TMUB2, TMX1, TMX2, TMX3, TMX4, TNC, TNF, TNFAIP1, TNFAIP2, TNFAIP3, TNFAIP6, TNFAIP8, TNFRSF10A, TNFRSF10B, TNFRSF10C, TNFRSF10D, TNFRSF11A, TNFRSF11B, TNFRSF12A, TNFRSF13B, TNFRSF13C, TNFRSF14, TNFRSF17, TNFRSF18, TNFRSF19,
TNFRSF1A, TNFRSF1B, TNFRSF21, TNFRSF25, TNFRSF4, TNFRSF6B, TNFRSF8, TNFRSF9, TNFSF10, TNFSF11, TNFSF12, TNFSF13, TNFSF13B, TNFSF14, TNFSF15, TNFSF4, TNFSF8, TNFSF9, TNIK, TNIP1, TNIP2, TNIP3, TNK1, TNK2, TNKS,
TNKS2, TNNC1, TNNC2, TNNI1, TNNI2, TNNI3, TNNI3K, TNNT1, TNNT2, TNNT3, TNP1, TNP2, TNPO1, TNPO2, TNPO3, TNR, TNRC18, TNRC6A, TNRC6B, TNRC6C, TNS1, TNS2, TNS3, TNS4, TNXB,
TOB1, TOB2, TOE1, TOGARAM1, TOGARAM2, TOLLIP, TOM1, TOM1L1, TOM1L2, TOMM20, TOMM20L, TOMM22, TOMM34, TOMM40, TOMM40L, TOMM5, TOMM6, TOMM7, TOMM70, TONSL, TOP1, TOP1MT, TOP2A, TOP2B, TOP3A,
TOP3B, TOP6BL, TOPAZ1, TOPBP1, TOPORS, TOR1A, TOR1AIP1, TOR1AIP2, TOR1B, TOR2A, TOR3A, TOR4A, TOX, TOX2, TOX3, TOX4, TP53, TP53AIP1, TP53BP1, TP53BP2, TP53I11, TP53I13, TP53I3, TP53INP1, TP53INP2,
TP53RK, TP53TG5, TP73, TPBG, TPBGL, TPCN1, TPCN2, TPD52, TPD52L1, TPD52L2, TPD52L3, TPGS1, TPGS2, TPH2, TPI1, TPK1, TPM1, TPM2, TPM3, TPM4, TPMT, TPO, TPP1, TPP2, TPPP,
TPPP3, TPR, TPRA1, TPRG1, TPRG1L, TPRKB, TPRN, TPRX1, TPSAB1, TPSB2, TPSG1, TPST1, TPST2, TPT1, TPTE, TPX2, TRA2A, TRA2B, TRABD, TRABD2A, TRABD2B, TRAC, TRADD, TRAF1, TRAF2,
TRAF3, TRAF3IP2, TRAF3IP3, TRAF4, TRAF5, TRAF6, TRAF7, TRAFD1, TRAIP, TRAJ1, TRAJ10, TRAJ11, TRAJ12, TRAJ13, TRAJ14, TRAJ16, TRAJ17, TRAJ18, TRAJ19, TRAJ2, TRAJ20, TRAJ21, TRAJ22, TRAJ25, TRAJ26,
TRAJ27, TRAJ28, TRAJ3, TRAJ31, TRAJ32, TRAJ33, TRAJ35, TRAJ37, TRAJ4, TRAJ42, TRAJ47, TRAJ48, TRAJ49, TRAJ52, TRAJ53, TRAJ54, TRAJ56, TRAJ57, TRAJ59, TRAJ6, TRAJ7, TRAJ9, TRAK1, TRAK2, TRAM1,
TRAM1L1, TRAM2, TRANK1, TRAP1, TRAPPC1, TRAPPC10, TRAPPC11, TRAPPC12, TRAPPC13, TRAPPC14, TRAPPC2, TRAPPC2B, TRAPPC2L, TRAPPC3, TRAPPC4, TRAPPC5, TRAPPC6A, TRAPPC6B, TRAPPC8, TRAPPC9, TRAV10, TRAV13-2, TRAV14DV4, TRAV18, TRAV3,
TRAV36DV7, TRBJ1-1, TRBJ1-2, TRBJ1-3, TRBJ1-4, TRBJ2-1, TRBJ2-2, TRBJ2-2P, TRBJ2-3, TRBJ2-4, TRBJ2-5, TRBJ2-6, TRBJ2-7, TRBV10-3, TRBV11-1, TRBV13, TRBV16, TRBV2, TRBV27, TRBV29-1, TRBV3-1, TRBV4-2, TRBV5-1, TRBV6-1, TRBV6-2,
TRBV6-5, TRBV6-6, TRBV6-7, TRBV6-8, TRBV7-1, TRBV7-3, TRBV9, TRDJ1, TRDJ3, TRDMT1, TRDV2, TRDV3, TREH, TREM1, TREM2, TREML4, TRERF1, TREX1, TREX2, TRGJ1, TRGJP, TRGJP1, TRGJP2, TRGV1, TRGV10,
TRGV2, TRGV3, TRGV9, TRH, TRHDE, TRIAP1, TRIB1, TRIB2, TRIB3, TRIL, TRIM10, TRIM11, TRIM13, TRIM14, TRIM15, TRIM16, TRIM16L, TRIM17, TRIM2, TRIM21, TRIM22, TRIM23, TRIM24, TRIM25, TRIM26,
TRIM27, TRIM28, TRIM29, TRIM3, TRIM32, TRIM33, TRIM34, TRIM35, TRIM36, TRIM37, TRIM38, TRIM39, TRIM4, TRIM40, TRIM41, TRIM44, TRIM45, TRIM46, TRIM47, TRIM5, TRIM50, TRIM52, TRIM54, TRIM56, TRIM58,
TRIM59, TRIM6, TRIM6-TRIM34, TRIM60, TRIM61, TRIM62, TRIM65, TRIM67, TRIM68, TRIM69, TRIM7, TRIM71, TRIM72, TRIM8, TRIM9, TRIML2, TRIO, TRIOBP, TRIP10, TRIP11, TRIP12, TRIP13, TRIP4, TRIP6, TRIQK,
TRIR, TRIT1, TRMO, TRMT1, TRMT10A, TRMT10B, TRMT10C, TRMT11, TRMT112, TRMT13, TRMT1L, TRMT2A, TRMT2B, TRMT44, TRMT5, TRMT6, TRMT61A, TRMT61B, TRMT9B, TRMU, TRNAU1AP, TRNP1, TRNT1, TRO, TROAP,
TRPA1, TRPC1, TRPC3, TRPC4, TRPC4AP, TRPC5, TRPC6, TRPM1, TRPM2, TRPM3, TRPM4, TRPM5, TRPM6, TRPM7, TRPS1, TRPT1, TRPV1, TRPV2, TRPV3, TRPV4, TRPV5, TRPV6, TRRAP, TRUB1, TRUB2,
TSACC, TSC1, TSC2, TSC22D1, TSC22D2, TSC22D3, TSC22D4, TSEN15, TSEN2, TSEN34, TSEN54, TSFM, TSG101, TSGA10, TSGA13, TSHR, TSHZ1, TSHZ2, TSHZ3, TSKS, TSKU, TSLIG1, TSLIG2, TSLIG3A, TSLIG3B,
TSLIG3C, TSLP, TSN, TSNARE1, TSNAX, TSNAX-DISC1, TSNAXIP1, TSPAN1, TSPAN10, TSPAN11, TSPAN12, TSPAN14, TSPAN15, TSPAN16, TSPAN17, TSPAN18, TSPAN19, TSPAN2, TSPAN3, TSPAN31, TSPAN32, TSPAN33, TSPAN4, TSPAN5, TSPAN6,
TSPAN7, TSPAN9, TSPEAR, TSPO, TSPO2, TSPOAP1, TSPYL1, TSPYL2, TSPYL4, TSPYL5, TSR1, TSR2, TSR3, TSSC4, TSSK1B, TSSK2, TSSK3, TSSK4, TSSK6, TST, TSTD1, TSTD2, TSTD3P, TTBK1, TTBK2,
TTC1, TTC12, TTC13, TTC14, TTC16, TTC17, TTC19, TTC21A, TTC21B, TTC22, TTC23, TTC23L, TTC24, TTC27, TTC28, TTC29, TTC3, TTC31, TTC32, TTC33, TTC34, TTC38, TTC39A, TTC39B, TTC39C,
TTC4, TTC5, TTC6, TTC7A, TTC7B, TTC8, TTC9, TTC9B, TTC9C, TTF1, TTF2, TTI1, TTI2, TTK, TTL, TTLL1, TTLL10, TTLL11, TTLL12, TTLL13, TTLL2, TTLL3, TTLL4, TTLL5, TTLL6,
TTLL7, TTLL9, TTPA, TTPAL, TTYH1, TTYH2, TTYH3, TUB, TUBA1A, TUBA1B, TUBA1C, TUBA3D, TUBA3E, TUBA4A, TUBA4B, TUBA8, TUBAL3, TUBB, TUBB1, TUBB2A, TUBB2B, TUBB3, TUBB4A, TUBB4B, TUBB6,
TUBB8, TUBD1, TUBE1, TUBG1, TUBG2, TUBGCP2, TUBGCP3, TUBGCP4, TUBGCP5, TUBGCP6, TUFM, TUFT1, TULP1, TULP2, TULP3, TULP4, TUNAR, TUSC1, TUSC2, TUSC3, TUT1, TUT4, TUT7, TVP23A, TVP23B,
TVP23C, TWF1, TWF2, TWIST1, TWNK, TWSG1, TXK, TXLNA, TXLNB, TXLNG, TXN, TXN2, TXNDC11, TXNDC12, TXNDC15, TXNDC16, TXNDC17, TXNDC5, TXNDC9, TXNIP, TXNL1, TXNL4A, TXNL4B, TXNRD1, TXNRD2,
TXNRD3, TYK2, TYMP, TYMS, TYRO3, TYROBP, TYRP1, TYSND1, TYW1, TYW1B, TYW2, TYW3, TYW5, TZMP1, U2AF1, U2AF1L4, U2AF2, U2SURP, UACA, UAP1, UAP1L1, UBA1, UBA2, UBA3, UBA5,
UBA52, UBA6, UBA7, UBAC1, UBAC2, UBALD1, UBALD2, UBAP1, UBAP1L, UBAP2, UBAP2L, UBASH3A, UBASH3B, UBB, UBC, UBE2A, UBE2B, UBE2C, UBE2D1, UBE2D2, UBE2D3, UBE2D4, UBE2E1, UBE2E2, UBE2E3,
UBE2F, UBE2F-SCLY, UBE2G1, UBE2G2, UBE2H, UBE2I, UBE2J1, UBE2J2, UBE2K, UBE2L3, UBE2L5, UBE2L6, UBE2M, UBE2N, UBE2O, UBE2Q1, UBE2Q2, UBE2Q2P16, UBE2R2, UBE2S, UBE2T, UBE2U, UBE2V1, UBE2V2, UBE2W,
UBE2Z, UBE3A, UBE3B, UBE3C, UBE3D, UBE4A, UBE4B, UBFD1, UBIAD1, UBL3, UBL4A, UBL5, UBL7, UBN1, UBN2, UBOX5, UBP1, UBQLN1, UBQLN2, UBQLN4, UBR1, UBR2, UBR3, UBR4, UBR5,
UBR7, UBTD1, UBTD2, UBTF, UBXN1, UBXN10, UBXN11, UBXN2A, UBXN2B, UBXN4, UBXN6, UBXN7, UBXN8, UCHL1, UCHL3, UCHL5, UCK1, UCK2, UCKL1, UCMA, UCN, UCN2, UCP1, UCP2, UCP3,
UEVLD, UFC1, UFD1, UFL1, UFM1, UFSP1, UFSP2, UGCG, UGDH, UGGT1, UGGT2, UGP2, UGT1A3, UGT1A4, UGT1A5, UGT3A1, UGT3A2, UGT8, UHMK1, UHRF1, UHRF2, UIMC1, ULBP1, ULBP2, ULBP3,
ULK1, ULK2, ULK3, ULK4, UMAD1, UMOD, UMODL1, UMPS, UNC119, UNC119B, UNC13A, UNC13B, UNC13D, UNC45A, UNC45B, UNC50, UNC5A, UNC5B, UNC5C, UNC5CL, UNC5D, UNC79, UNC80, UNC93A, UNC93B1,
UNCX, UNG, UNKL, UPB1, UPF1, UPF2, UPF3A, UPF3B, UPK1A, UPK1B, UPK2, UPK3A, UPK3B, UPK3BL1, UPP1, UPP2, UPRT, UQCC1, UQCC2, UQCC3, UQCC4, UQCC5, UQCC6, UQCR10, UQCR11,
UQCRB, UQCRC1, UQCRC2, UQCRH, UQCRQ, URB1, URB2, URGCP, URGCP-MRPS24, URI1, URM1, UROC1, UROD, UROS, USB1, USE1, USF1, USF2, USF3, USH1C, USH1G, USHBP1, USO1, USP1, USP10,
USP11, USP12, USP13, USP14, USP15, USP16, USP17L23, USP18, USP19, USP2, USP20, USP21, USP22, USP24, USP25, USP27X, USP28, USP29, USP3, USP30, USP31, USP32, USP33, USP34, USP35,
USP36, USP37, USP38, USP39, USP4, USP40, USP41P, USP42, USP43, USP44, USP45, USP46, USP47, USP48, USP49, USP5, USP51, USP53, USP54, USP6, USP6NL, USP7, USP8, USP9X, USPL1,
UST, UTF1, UTP11, UTP14A, UTP14C, UTP15, UTP18, UTP20, UTP23, UTP25, UTP3, UTP4, UTP6, UTRN, UTS2B, UTY, UVRAG, UVSSA, UXS1, UXT, VAC14, VAMP1, VAMP2, VAMP3, VAMP4,
VAMP5, VAMP7, VAMP8, VANGL1, VANGL2, VAPA, VAPB, VARS1, VARS2, VASH1, VASH2, VASN, VASP, VAT1, VAT1L, VAV1, VAV2, VAV3, VAX1, VAX2, VBP1, VCAM1, VCAN, VCF1, VCF2,
VCL, VCP, VCPIP1, VCPKMT, VDAC1, VDAC2, VDAC3, VDR, VEGFA, VEGFB, VEGFC, VENTX, VEPH1, VEZF1, VEZT, VGF, VGLL2, VGLL3, VGLL4, VHL, VIL1, VILL, VIM, VIPAS39, VIPR1,
VIPR2, VIRMA, VKORC1, VKORC1L1, VLDLR, VMA12, VMA21, VMA22, VMAC, VMO1, VMP1, VNN1, VNN2, VNN3P, VOPP1, VPREB1, VPREB3, VPS11, VPS13A, VPS13B, VPS13C, VPS13D, VPS16, VPS18, VPS25,
VPS26A, VPS26B, VPS26C, VPS28, VPS29, VPS33A, VPS33B, VPS35, VPS35L, VPS36, VPS37A, VPS37B, VPS37C, VPS37D, VPS39, VPS41, VPS45, VPS4A, VPS4B, VPS50, VPS51, VPS52, VPS53, VPS54, VPS72,
VPS8, VPS9D1, VRK1, VRK2, VRK3, VRTN, VSIG10, VSIG10L, VSIG2, VSIG8, VSIR, VSNL1, VSTM1, VSTM2A, VSTM2B, VSTM2L, VSTM4, VSTM5, VSX1, VTA1, VTCN1, VTI1A, VTI1B, VTN, VWA1,
VWA2, VWA3A, VWA3B, VWA5A, VWA5B1, VWA5B2, VWA7, VWA8, VWC2, VWCE, VWDE, VWF, VXN, WAC, WAPL, WARS1, WARS2, WAS, WASF1, WASF2, WASF3, WASHC2A, WASHC2C, WASHC3, WASHC4,
WASHC5, WASL, WBP1, WBP11, WBP1L, WBP2, WBP2NL, WBP4, WDCP, WDFY1, WDFY2, WDFY3, WDFY4, WDHD1, WDPCP, WDR1, WDR11, WDR12, WDR13, WDR17, WDR18, WDR19, WDR20, WDR24, WDR25,
WDR26, WDR27, WDR3, WDR31, WDR33, WDR35, WDR36, WDR37, WDR38, WDR4, WDR41, WDR43, WDR44, WDR45, WDR45B, WDR46, WDR47, WDR48, WDR49, WDR5, WDR53, WDR54, WDR55, WDR59, WDR5B,
WDR6, WDR62, WDR64, WDR7, WDR70, WDR72, WDR73, WDR74, WDR75, WDR76, WDR77, WDR81, WDR82, WDR83, WDR83OS, WDR86, WDR87, WDR88, WDR89, WDR90, WDR91, WDR93, WDR97, WDSUB1, WDTC1,
WEE1, WFDC1, WFDC2, WFDC3, WFIKKN1, WFIKKN2, WFS1, WHAMM, WHR1, WHRN, WIF1, WIPF1, WIPF2, WIPF3, WIPI1, WIPI2, WIZ, WLS, WNK1, WNK2, WNK3, WNK4, WNT1, WNT10A, WNT10B,
WNT11, WNT16, WNT2, WNT2B, WNT3, WNT3A, WNT5A, WNT5B, WNT6, WNT7A, WNT7B, WNT8B, WNT9A, WNT9B, WRAP53, WRAP73, WRN, WRNIP1, WSB1, WSB2, WSCD1, WSCD2, WT1, WTAP, WTIP,
WWC1, WWC2, WWC3, WWOX, WWP1, WWP2, WWTR1, XAB2, XAF1, XAGE5, XBP1, XG, XIAP, XIRP2, XK, XKR4, XKR5, XKR6, XKR7, XKR8, XKR9, XKRX, XPA, XPC, XPNPEP1,
XPNPEP2, XPNPEP3, XPO1, XPO4, XPO5, XPO6, XPO7, XPOT, XRCC1, XRCC2, XRCC3, XRCC4, XRCC5, XRCC6, XRN1, XRN2, XRRA1, XTBD1, XXYLT1, XYLB, XYLT1, XYLT2, YAE1, YAF2, YAP1,
YARS1, YARS2, YBEY, YBX1, YBX2, YBX3, YDJC, YEATS2, YEATS4, YES1, YIF1A, YIF1B, YIPF1, YIPF2, YIPF3, YIPF4, YIPF5, YIPF6, YIPF7, YJU2, YJU2B, YKT6, YLPM1, YME1L1, YOD1,
YPEL1, YPEL2, YPEL3, YPEL4, YPEL5, YRDC, YTHDC1, YTHDC2, YTHDF1, YTHDF2, YTHDF3, YWHAB, YWHAE, YWHAG, YWHAH, YWHAQ, YWHAZ, YY1, YY1AP1, ZACN, ZAN, ZAP70, ZAR1, ZAR1L, ZBBX,
ZBED1, ZBED11, ZBED3, ZBED4, ZBED5, ZBED6, ZBED8, ZBED8L, ZBP1, ZBTB1, ZBTB10, ZBTB11, ZBTB12, ZBTB14, ZBTB16, ZBTB17, ZBTB18, ZBTB2, ZBTB20, ZBTB21, ZBTB22, ZBTB24, ZBTB25, ZBTB26, ZBTB3,
ZBTB32, ZBTB33, ZBTB34, ZBTB35, ZBTB37, ZBTB38, ZBTB39, ZBTB4, ZBTB40, ZBTB41, ZBTB42, ZBTB43, ZBTB44, ZBTB45, ZBTB46, ZBTB47, ZBTB48, ZBTB49, ZBTB5, ZBTB6, ZBTB7A, ZBTB7B, ZBTB7C, ZBTB8A, ZBTB8B,
ZBTB9, ZC2HC1A, ZC2HC1C, ZC3H10, ZC3H11A, ZC3H12A, ZC3H12C, ZC3H12D, ZC3H13, ZC3H14, ZC3H15, ZC3H18, ZC3H3, ZC3H4, ZC3H6, ZC3H7A, ZC3H7B, ZC3H8, ZC3HAV1, ZC3HAV1L, ZC3HC1, ZC4H2, ZCCHC10, ZCCHC12, ZCCHC13,
ZCCHC14, ZCCHC17, ZCCHC18, ZCCHC2, ZCCHC24, ZCCHC3, ZCCHC4, ZCCHC7, ZCCHC8, ZCCHC9, ZCRB1, ZCWPW1, ZCWPW2, ZDBF2, ZDHHC1, ZDHHC11, ZDHHC11B, ZDHHC12, ZDHHC13, ZDHHC14, ZDHHC15, ZDHHC16, ZDHHC17, ZDHHC18, ZDHHC19,
ZDHHC2, ZDHHC20, ZDHHC21, ZDHHC22, ZDHHC23, ZDHHC24, ZDHHC3, ZDHHC4, ZDHHC5, ZDHHC6, ZDHHC7, ZDHHC8, ZDHHC9, ZEB1, ZEB2, ZER1, ZFAND1, ZFAND2A, ZFAND2B, ZFAND3, ZFAND4, ZFAND5, ZFAND6, ZFAT, ZFC3H1,
ZFHX2, ZFHX3, ZFHX4, ZFP1, ZFP14, ZFP2, ZFP28, ZFP3, ZFP30, ZFP36, ZFP36L1, ZFP36L2, ZFP37, ZFP41, ZFP42, ZFP57, ZFP62, ZFP64, ZFP69, ZFP69B, ZFP82, ZFP90, ZFP91, ZFP91-CNTF, ZFPL1,
ZFPM1, ZFPM2, ZFR, ZFR2, ZFTA, ZFTRAF1, ZFX, ZFY, ZFYVE1, ZFYVE16, ZFYVE19, ZFYVE21, ZFYVE26, ZFYVE27, ZFYVE28, ZFYVE9, ZG16B, ZGLP1, ZGPAT, ZGRF1, ZHX1, ZHX1-C8orf76, ZHX2, ZHX3, ZIC1,
ZIC2, ZIC3, ZIC4, ZIC5, ZIK1, ZIM2, ZKSCAN1, ZKSCAN2, ZKSCAN3, ZKSCAN4, ZKSCAN5, ZKSCAN7, ZKSCAN8, ZMAT1, ZMAT2, ZMAT3, ZMAT4, ZMAT5, ZMIZ1, ZMIZ2, ZMPSTE24, ZMYM1, ZMYM2, ZMYM3, ZMYM4,
ZMYM5, ZMYM6, ZMYND10, ZMYND11, ZMYND12, ZMYND15, ZMYND19, ZMYND8, ZNF10, ZNF100, ZNF101, ZNF106, ZNF107, ZNF112, ZNF114, ZNF117, ZNF12, ZNF121, ZNF124, ZNF132, ZNF133, ZNF134, ZNF135, ZNF136, ZNF138,
ZNF14, ZNF140, ZNF141, ZNF142, ZNF143, ZNF146, ZNF148, ZNF154, ZNF155, ZNF16, ZNF160, ZNF165, ZNF169, ZNF17, ZNF174, ZNF175, ZNF177, ZNF18, ZNF180, ZNF181, ZNF182, ZNF184, ZNF185, ZNF189, ZNF19,
ZNF195, ZNF197, ZNF2, ZNF20, ZNF200, ZNF202, ZNF205, ZNF207, ZNF211, ZNF212, ZNF213, ZNF214, ZNF215, ZNF217, ZNF219, ZNF22, ZNF221, ZNF222, ZNF223, ZNF224, ZNF225, ZNF226, ZNF227, ZNF229, ZNF23,
ZNF230, ZNF232, ZNF233, ZNF234, ZNF235, ZNF236, ZNF239, ZNF24, ZNF248, ZNF25, ZNF250, ZNF251, ZNF253, ZNF254, ZNF256, ZNF26, ZNF260, ZNF263, ZNF264, ZNF266, ZNF267, ZNF268, ZNF273, ZNF274, ZNF275,
ZNF276, ZNF277, ZNF28, ZNF280A, ZNF280B, ZNF280C, ZNF280D, ZNF281, ZNF282, ZNF283, ZNF284, ZNF285, ZNF286A, ZNF286B, ZNF287, ZNF292, ZNF296, ZNF3, ZNF30, ZNF300, ZNF302, ZNF304, ZNF311, ZNF316, ZNF317,
ZNF318, ZNF319, ZNF32, ZNF320, ZNF321P, ZNF322, ZNF324, ZNF324B, ZNF326, ZNF329, ZNF331, ZNF333, ZNF335, ZNF337, ZNF33A, ZNF33B, ZNF34, ZNF341, ZNF343, ZNF345, ZNF346, ZNF347, ZNF35, ZNF350, ZNF354A,
ZNF354B, ZNF354C, ZNF358, ZNF362, ZNF365, ZNF366, ZNF367, ZNF37A, ZNF382, ZNF383, ZNF384, ZNF385A, ZNF385B, ZNF385C, ZNF385D, ZNF391, ZNF394, ZNF395, ZNF396, ZNF397, ZNF398, ZNF404, ZNF407, ZNF408, ZNF41,
ZNF410, ZNF414, ZNF415, ZNF416, ZNF417, ZNF418, ZNF419, ZNF420, ZNF423, ZNF425, ZNF426, ZNF428, ZNF429, ZNF43, ZNF430, ZNF431, ZNF432, ZNF433, ZNF436, ZNF438, ZNF439, ZNF44, ZNF440, ZNF441, ZNF443,
ZNF444, ZNF445, ZNF446, ZNF449, ZNF45, ZNF451, ZNF454, ZNF460, ZNF461, ZNF462, ZNF467, ZNF468, ZNF469, ZNF470, ZNF471, ZNF473, ZNF48, ZNF480, ZNF483, ZNF484, ZNF485, ZNF486, ZNF487, ZNF488, ZNF490,
ZNF491, ZNF492, ZNF493, ZNF496, ZNF497, ZNF500, ZNF501, ZNF502, ZNF503, ZNF506, ZNF507, ZNF510, ZNF511, ZNF511-PRAP1, ZNF512, ZNF512B, ZNF513, ZNF514, ZNF516, ZNF517, ZNF518A, ZNF518B, ZNF519, ZNF521, ZNF524,
ZNF525, ZNF526, ZNF527, ZNF528, ZNF529, ZNF530, ZNF532, ZNF534, ZNF536, ZNF540, ZNF541, ZNF543, ZNF544, ZNF546, ZNF547, ZNF548, ZNF549, ZNF550, ZNF551, ZNF552, ZNF554, ZNF555, ZNF556, ZNF557, ZNF558,
ZNF559, ZNF561, ZNF562, ZNF563, ZNF564, ZNF565, ZNF566, ZNF567, ZNF568, ZNF569, ZNF57, ZNF570, ZNF571, ZNF572, ZNF573, ZNF574, ZNF575, ZNF576, ZNF577, ZNF578, ZNF579, ZNF580, ZNF581, ZNF582, ZNF583,
ZNF584, ZNF585A, ZNF585B, ZNF586, ZNF587, ZNF587B, ZNF589, ZNF592, ZNF593, ZNF594, ZNF595, ZNF596, ZNF597, ZNF598, ZNF599, ZNF600, ZNF605, ZNF606, ZNF607, ZNF608, ZNF609, ZNF610, ZNF611, ZNF613, ZNF614,
ZNF615, ZNF616, ZNF618, ZNF619, ZNF620, ZNF621, ZNF622, ZNF623, ZNF624, ZNF625, ZNF625-ZNF20, ZNF626, ZNF627, ZNF628, ZNF629, ZNF630, ZNF638, ZNF639, ZNF641, ZNF644, ZNF646, ZNF649, ZNF652, ZNF653, ZNF654,
ZNF655, ZNF658, ZNF66, ZNF660, ZNF662, ZNF664, ZNF665, ZNF667, ZNF668, ZNF669, ZNF670, ZNF670-ZNF695, ZNF671, ZNF672, ZNF674, ZNF675, ZNF677, ZNF678, ZNF679, ZNF680, ZNF682, ZNF683, ZNF684, ZNF687, ZNF688,
ZNF689, ZNF69, ZNF691, ZNF692, ZNF695, ZNF696, ZNF697, ZNF699, ZNF7, ZNF70, ZNF700, ZNF701, ZNF703, ZNF704, ZNF705A, ZNF705EP, ZNF706, ZNF707, ZNF708, ZNF709, ZNF71, ZNF710, ZNF711, ZNF713, ZNF714,
ZNF717, ZNF718, ZNF721, ZNF723, ZNF724, ZNF726, ZNF728, ZNF730, ZNF732, ZNF736, ZNF737, ZNF738, ZNF74, ZNF740, ZNF746, ZNF747, ZNF749, ZNF750, ZNF75A, ZNF75D, ZNF76, ZNF761, ZNF763, ZNF764, ZNF765,
ZNF766, ZNF768, ZNF77, ZNF770, ZNF771, ZNF772, ZNF773, ZNF774, ZNF775, ZNF776, ZNF777, ZNF778, ZNF780A, ZNF780B, ZNF781, ZNF782, ZNF783, ZNF784, ZNF785, ZNF786, ZNF787, ZNF788P, ZNF789, ZNF79, ZNF790,
ZNF791, ZNF792, ZNF793, ZNF799, ZNF8, ZNF80, ZNF800, ZNF804A, ZNF805, ZNF808, ZNF81, ZNF813, ZNF814, ZNF816, ZNF821, ZNF823, ZNF827, ZNF829, ZNF83, ZNF830, ZNF831, ZNF835, ZNF836, ZNF837, ZNF839,
ZNF84, ZNF841, ZNF843, ZNF844, ZNF845, ZNF846, ZNF85, ZNF850, ZNF852, ZNF853, ZNF860, ZNF862, ZNF865, ZNF875, ZNF878, ZNF879, ZNF880, ZNF888, ZNF891, ZNF90, ZNF91, ZNF92, ZNF93, ZNF98, ZNF99,
ZNFX1, ZNG1A, ZNG1B, ZNG1C, ZNG1E, ZNHIT1, ZNHIT2, ZNHIT3, ZNHIT6, ZNRD2, ZNRF1, ZNRF2, ZNRF3, ZNRF4, ZP1, ZP3, ZP4, ZPBP, ZPBP2, ZPR1, ZRANB2, ZRANB3, ZRSR2, ZSCAN1, ZSCAN10,
ZSCAN12, ZSCAN16, ZSCAN18, ZSCAN2, ZSCAN20, ZSCAN21, ZSCAN22, ZSCAN23, ZSCAN25, ZSCAN26, ZSCAN29, ZSCAN30, ZSCAN31, ZSCAN32, ZSCAN5A, ZSCAN9, ZSWIM1, ZSWIM2, ZSWIM3, ZSWIM4, ZSWIM5, ZSWIM6, ZSWIM7, ZSWIM8, ZSWIM9,
ZUP1, ZW10, ZWILCH, ZWINT, ZXDC, ZYG11B, ZYX, ZZEF1, ZZZ3
